Mossy cell, Brain
Mus musculus, CellMarker 2.0

Papers: The accessible chromatin landscape of the murine hippocampus at single-cell resolution. Genome research 2019 (PMID 30936163)
Tissue: Brain
Condition: normal

Marker genes (2):
- Pmp22 (peripheral myelin protein 22): experiment (PMID 30936163)
- Thbs2 (thrombospondin 2): experiment (PMID 30936163)
